PD229185
Homo sapiens, Probes & Drugs

Targets (5):
- ALDH1A1 (aldehyde dehydrogenase 1 family member A1): biochemical pActivity 5.1
- ALOX12 (arachidonate 12-lipoxygenase, 12S type): biochemical pActivity 4.85
- HPGD (15-hydroxyprostaglandin dehydrogenase): biochemical pActivity 4.5
- TGR: biochemical pActivity 4.4
- SMN1 (survival of motor neuron 1, telomeric): biochemical pActivity 7.95
